ErbB-3 class receptor binding
Gallus gallus, Gene Ontology annotations

Binding to the protein-tyrosine kinase receptor ErbB-3/HER3.

Identifier: GO:0043125
Synonyms: HER3 receptor binding
Parent terms: is a signaling receptor binding
Aspect: molecular function
Evidence codes: IEA electronic annotation; ISS sequence or structural similarity

Genes annotated directly (4):
- ERBB2 (erb-b2 receptor tyrosine kinase 2): enables, IEA
- ERBB3 (erb-b2 receptor tyrosine kinase 3): enables, IEA
- NRG1 (neuregulin 1): enables, ISS; IEA
- PIK3R1 (phosphoinositide-3-kinase regulatory subunit 1): enables, IEA
